# cysteinyl-tRNA aminoacylation

Organism: Escherichia coli K-12
Source: Gene Ontology annotations
Aspect: biological process
Evidence codes: IBA biological aspect of ancestor; IDA direct assay; IEA electronic annotation

The process of coupling L-cysteine to cysteinyl-tRNA, catalyzed by cysteinyl-tRNA synthetase. A cysteinyl-tRNA synthetase is a class-I synthetase. The activated amino acid is transferred to the 2'-OH group of a cysteine-accepting tRNA. The 2'-O-aminoacyl-tRNA will ultimately migrate to the 3' position via transesterification.

Genes annotated directly (1):
- cysS (cysteine--tRNA ligase): acts upstream of or within, IDA PMID:12662918 | involved in, IEA; IBA

Identifier: GO:0006423
Parent terms: is a tRNA aminoacylation for protein translation
